# oxalate transmembrane transporter activity

Organism: Canis lupus familiaris
Source: Gene Ontology annotations
Aspect: molecular function
Evidence codes: IBA biological aspect of ancestor; IEA electronic annotation

Enables the transfer of oxalate from one side of a membrane to the other. Oxalate, or ethanedioic acid, occurs in many plants and is highly toxic to animals.

Genes annotated directly: enables, IBA; IEA (5):
- SLC26A8 (solute carrier family 26 member 8)
- SLC26A1 (solute carrier family 26 member 1)
- SLC26A7 (solute carrier family 26 member 7)
- CELSR3 (cadherin EGF LAG seven-pass G-type receptor 3)
- SLC26A2 (solute carrier family 26 member 2)

Genes annotated directly: enables, IBA (4):
- SLC26A10 (solute carrier family 26 member 10)
- SLC26A4 (solute carrier family 26 member 4)
- SLC26A5 (solute carrier family 26 member 5)
- SLC26A9 (solute carrier family 26 member 9)

Identifier: GO:0019531
Synonyms: oxalic acid transporter activity
Parent terms: is a dicarboxylic acid transmembrane transporter activity
